Cerebral Adrenoleukodystrophy
Homo sapiens, DisGeNET, all sources

UMLS: C4684865
Class: Disease or Syndrome

Score below 0.1, mostly text-mined (9):
ABCD1 CHIT1 ALOX5 APOE HP MRC1 PFN1 TNF CD163
